fatty aldehyde dehydrogenase (NAD+) activity
Rattus norvegicus, Gene Ontology annotations

Catalysis of the reaction: a fatty aldehyde + H2O + NAD+ = a fatty acid + 2 H+ + NADH.

Identifier: GO:0102673
Synonyms: fatty aldehyde dehydrogenase activity
Parent terms: is a aldehyde dehydrogenase (NAD+) activity
Child terms with annotated genes: long-chain fatty aldehyde dehydrogenase (NAD+) activity (4); medium-chain fatty aldehyde dehydrogenase (NAD+) activity (8)
Aspect: molecular function
Evidence codes: IEA electronic annotation; ISO sequence orthology; ISS sequence or structural similarity

Genes annotated directly (2):
- Aldh3a2 (aldehyde dehydrogenase 3 family, member A2): enables, ISS; IEA; ISO
- Aldh9a1 (aldehyde dehydrogenase 9 family, member A1): enables, IEA

Further genes annotated to more specific terms (8):
- Aldh2 (aldehyde dehydrogenase 2 family member)
- Aldh7a1 (aldehyde dehydrogenase 7 family, member A1)
- Adh5 (alcohol dehydrogenase 5 (class III), chi polypeptide)
- Aldh3a1 (aldehyde dehydrogenase 3 family, member A1)
- Aldh1a1 (aldehyde dehydrogenase 1 family, member A1)
- Adh4 (alcohol dehydrogenase 4 (class II), pi polypeptide)
- Aldh3b1 (aldehyde dehydrogenase 3 family, member B1)
- Aldh1b1 (aldehyde dehydrogenase 1 family, member B1)
